# PMC4880867 F1

Organism: Homo sapiens
Source: Enrichr library PFOCR Pathways 2023
Set type: genes read from a pathway figure of a published paper
Resource: https://pfocr.wikipathways.org/

Genes (13):
- LGR4 (leucine rich repeat containing G protein-coupled receptor 4)
- LGR5 (leucine rich repeat containing G protein-coupled receptor 5)
- LRP5 (LDL receptor related protein 5)
- LRP6 (LDL receptor related protein 6)
- NIN (ninein)
- RNF43 (ring finger protein 43)
- ROR2 (ROR family WNT receptor 2)
- RYK (receptor like tyrosine kinase)
- SDC4 (syndecan 4)
- WNT11 (Wnt family member 11)
- WNT3 (Wnt family member 3)
- WNT5A (Wnt family member 5A)
- ZNRF3 (zinc and ring finger 3)

Study: PMC4880867
